ZNF157 (Homo sapiens): relations recorded in curated interaction databases

ZNF157 interacts with DPPA4 (BioGRID) [PMID 26687479]; ECHS1 (IntAct/BioGRID) [PMID 30021884]; EDF1 (IntAct/BioGRID) [PMID 30021884]; EZH2 (BioGRID) [PMID 27634302]; NANOG (BioGRID) [PMID 26687479]; PCGF1 (BioGRID) [PMID 26687479]; POU5F1 (BioGRID) [PMID 26687479]; SUZ12 (BioGRID) [PMID 27634302].